Relations of Homo sapiens TMEM17 in MSigDB transcription factor motif sets, through Pathway Commons

TMEM17 has its expression controlled by MYOD1; REPIN1; RFX1.